# decreased liver superoxide dismutase level

Organism: Rattus norvegicus
Source: Rat Genome Database, Mammalian Phenotype annotations

reduction in the amount of superoxide dismutase in the liver

Genes whose perturbation gives this phenotype (1):
- Gja8 (gap junction protein, alpha 8): PMID:27871290

Identifier: MP:0014879
Synonyms: reduced liver SOD level
Parent terms: is a decreased superoxide dismutase level; is a abnormal liver superoxide dismutase level
